GTF3C4 (Homo sapiens): relations recorded in curated interaction databases

GTF3C4 interacts with ABL1 (BioGRID) [PMID 36736316]; ABL2 (BioGRID) [PMID 36736316]; ACTC1 (BioGRID) [PMID 30890647]; ADAR (BioGRID) [PMID 32433965]; ADARB1 (BioGRID) [PMID 32433965]; AGO1 (IntAct) [PMID 17932509]; AGR2 (BioGRID) [PMID 30575818]; ANK3 (IntAct/BioGRID) [PMID 27173435]; API5 (BioGRID) [PMID 22863883]; AR (BioGRID) [PMID 33640491, 35785414]; ARHGAP24 (BioGRID) [PMID 36168627]; AURKA (BioGRID) [PMID 28218735]; BARD1 (BioGRID) [PMID 22990118]; BRCA1 (BioGRID) [PMID 22990118]; BRD4 (BioGRID) [PMID 32416067]; BRF1 (HPRD) [PMID 10523658]; C9orf78 (BioGRID) [PMID 35241646]; CAVIN1 (BioGRID) [PMID 22939629]; CBX1 (BioGRID) [PMID 35271311]; CBX3 (BioGRID) [PMID 34079125]; CBX8 (IntAct/BioGRID) [PMID 26496610]; CCND1 (BioGRID) [PMID 21654808]; CDCA5 (BioGRID) [PMID 31010829]; CDK8 (IntAct/BioGRID) [PMID 29568061]; CENPA (BioGRID) [PMID 34079125].
GTF3C4 interacts with CFTR (IntAct) [PMID 36012204]; CIC (BioGRID) [PMID 29844126]; CIT (BioGRID) [PMID 31586073]; CLEC16A (BioGRID) [PMID 36538041]; CLIP2 (BioGRID) [PMID 33961781]; COIL (BioGRID) [PMID 34079125]; CSNK2A2 (IntAct/BioGRID) [PMID 32707033]; CUL3 (BioGRID) [PMID 35563538]; DAPK1 (IntAct/BioGRID) [PMID 32707033]; DDA1 (BioGRID) [PMID 37689310]; DDRGK1 (BioGRID) [PMID 32807901]; DISC1 (IntAct) [PMID 31413325]; DOT1L (BioGRID) [PMID 35850772]; DPPA4 (BioGRID) [PMID 26687479]; EED (BioGRID) [PMID 24457600]; EGLN3 (BioGRID) [PMID 26972000]; EHD1 (BioGRID) [PMID 22863883]; EHD4 (BioGRID) [PMID 22863883]; EPS15L1 (IntAct/BioGRID) [PMID 27173435]; ESR2 (IntAct/BioGRID) [PMID 21182203, 29509190]; ETS2 (IntAct) [PMID 35914814]; EZH2 (BioGRID) [PMID 27634302]; EZR (BioGRID) [PMID 22863883]; FAIM (BioGRID) [PMID 33961781]; FKBP9 (BioGRID) [PMID 22863883].
GTF3C4 interacts with FOXB1 (IntAct/BioGRID) [PMID 25609649]; FOXJ2 (IntAct/BioGRID) [PMID 25609649]; FOXL1 (IntAct/BioGRID) [PMID 25609649]; FOXM1 (IntAct/BioGRID) [PMID 25609649]; FOXQ1 (IntAct/BioGRID) [PMID 25609649]; FOXS1 (IntAct/BioGRID) [PMID 25609649]; FRK (IntAct/BioGRID) [PMID 32707033]; FZR1 (BioGRID) [PMID 33306668]; GAPVD1 (IntAct/BioGRID) [PMID 27173435]; GTF3C1 (IntAct/BioGRID/HPRD) [PMID 10523658, 17409385, 22939629, 33961781, 35831314]; GTF3C2 (BioGRID/HPRD) [PMID 7729686, 10523658, 22939629, 33961781, 35831314]; GTF3C3 (BioGRID) [PMID 10523658, 22939629, 33961781, 35831314]; GTF3C5 (BioGRID/HPRD) [PMID 10523658, 22939629, 33961781, 35831314]; GTF3C6 (IntAct/BioGRID) [PMID 17409385, 22939629, 35831314]; H2AC4 (BioGRID) [PMID 27248496]; H2AC8 (BioGRID) [PMID 27248496]; H2BC10 (BioGRID) [PMID 34079125]; H2BC3 (BioGRID) [PMID 27248496]; H2BC4 (BioGRID) [PMID 34079125]; H2BC6 (BioGRID) [PMID 34079125]; H2BC7 (BioGRID) [PMID 34079125]; H2BC8 (BioGRID) [PMID 34079125]; H3-3A (BioGRID) [PMID 36089195]; H3-3B (BioGRID) [PMID 36089195]; H3-4 (HPRD) [PMID 10523658].
GTF3C4 interacts with H3C1 (IntAct/BioGRID) [PMID 29568061, 36089195]; H3C10 (IntAct/BioGRID) [PMID 29568061, 36089195]; H3C11 (IntAct/BioGRID) [PMID 29568061, 36089195]; H3C12 (IntAct/BioGRID) [PMID 29568061, 36089195]; H3C13 (BioGRID) [PMID 10523658]; H3C14 (BioGRID) [PMID 10523658]; H3C15 (BioGRID) [PMID 10523658]; H3C2 (IntAct/BioGRID) [PMID 29568061, 36089195]; H3C3 (IntAct/BioGRID) [PMID 29568061, 36089195]; H3C4 (IntAct/BioGRID) [PMID 29568061, 36089195]; H3C6 (IntAct/BioGRID) [PMID 29568061, 36089195]; H3C7 (IntAct/BioGRID) [PMID 29568061, 36089195]; H3C8 (IntAct/BioGRID) [PMID 29568061, 36089195]; H4C1 (BioGRID) [PMID 27248496, 30804502]; H4C11 (BioGRID) [PMID 27248496, 30804502]; H4C12 (BioGRID) [PMID 27248496, 30804502]; H4C13 (BioGRID) [PMID 27248496, 30804502]; H4C14 (BioGRID) [PMID 27248496, 30804502]; H4C15 (BioGRID) [PMID 27248496, 30804502]; H4C16 (BioGRID) [PMID 27248496, 30804502]; H4C2 (BioGRID) [PMID 27248496, 30804502]; H4C3 (BioGRID) [PMID 27248496, 30804502]; H4C4 (BioGRID) [PMID 27248496, 30804502]; H4C5 (BioGRID) [PMID 27248496, 30804502]; H4C6 (BioGRID) [PMID 27248496, 30804502].
GTF3C4 interacts with H4C8 (BioGRID) [PMID 27248496, 30804502]; H4C9 (BioGRID) [PMID 27248496, 30804502]; HDLBP (BioGRID) [PMID 36244648]; HEXA (BioGRID) [PMID 22863883]; HEXB (BioGRID) [PMID 22863883]; HK1 (BioGRID) [PMID 22863883]; HNRNPK (BioGRID) [PMID 22939629]; HSF1 (IntAct/BioGRID) [PMID 27173435]; HTRA4 (IntAct/BioGRID) [PMID 31470122]; IFI16 (BioGRID) [PMID 31665637]; IVNS1ABP (IntAct/BioGRID) [PMID 27173435]; KIF14 (BioGRID) [PMID 31586073]; LATS2 (IntAct/BioGRID) [PMID 32707033]; LIMD1 (BioGRID) [PMID 22863883, 33961781]; LIN28A (IntAct) [PMID 34816099]; LMNB1 (BioGRID) [PMID 34079125]; LRRK2 (IntAct) [PMID 31046837]; MACROH2A1 (BioGRID) [PMID 28242625]; MAST1 (IntAct/BioGRID) [PMID 32707033]; MAX (BIND) [PMID 12808131]; MCM2 (IntAct/BioGRID) [PMID 27173435]; MCM4 (IntAct/BioGRID) [PMID 27173435]; MCM6 (IntAct/BioGRID) [PMID 27173435]; MEN1 (BioGRID) [PMID 35850772]; METTL21C (BioGRID) [PMID 23349634].
GTF3C4 interacts with METTL22 (BioGRID) [PMID 23349634]; METTL3 (IntAct/BioGRID) [PMID 29507755]; MID1 (BioGRID) [PMID 33961781]; MOB3C (BioGRID) [PMID 37536630]; MSN (BioGRID) [PMID 22939629]; MTDH (IntAct/BioGRID) [PMID 34591612]; MTMR3 (BioGRID) [PMID 33961781]; MYC (BIND/IntAct/BioGRID) [PMID 12808131, 17314511, 21150319, 29467282, 30415952, 35013218]; MYCN (BioGRID) [PMID 35013218]; NAA40 (BioGRID) [PMID 33916271]; NANOG (BioGRID) [PMID 26687479]; NFATC2 (BioGRID) [PMID 27637333]; NOL3 (BioGRID) [PMID 22863883]; NOP56 (IntAct/BioGRID) [PMID 26496610]; NPM1 (BioGRID) [PMID 35271311]; NTRK1 (BioGRID) [PMID 25921289]; PABPC3 (BioGRID) [PMID 33961781]; PAK4 (IntAct) [PMID 29100370]; PAPSS2 (BioGRID) [PMID 22863883]; PASK (BioGRID) [PMID 33961781]; PDCD11 (BioGRID) [PMID 33961781]; PFAS (BioGRID) [PMID 33961781]; PHB1 (BioGRID) [PMID 27025967]; PLCG1 (BioGRID) [PMID 22863883]; PLEKHA4 (BioGRID) [PMID 31091453].
GTF3C4 interacts with PLK1 (IntAct/BioGRID) [PMID 27173435, 32707033]; PLPBP (BioGRID) [PMID 22863883]; PML (BioGRID) [PMID 34795231]; POLR1G (BioGRID) [PMID 34079125]; POLR3C (BioGRID/HPRD) [PMID 10373544, 10523658]; POLR3F (BioGRID/HPRD) [PMID 10523658]; POU5F1 (BioGRID) [PMID 26687479]; PPP1R15A (IntAct) [PMID 29109149]; PPP6R1 (IntAct/BioGRID) [PMID 24255178]; PRKN (BioGRID) [PMID 35256949, 35509820]; PRNP (BioGRID) [PMID 36543142]; PSME4 (BioGRID) [PMID 33961781]; PYHIN1 (BioGRID) [PMID 28077445]; RAD1 (IntAct/BioGRID) [PMID 24981860]; RAD23A (BioGRID) [PMID 22863883]; RAF1 (IntAct/BioGRID) [PMID 32707033]; RARA (BioGRID) [PMID 35271311]; RBPJ (IntAct/BioGRID) [PMID 25609649]; RECQL4 (BioGRID) [PMID 29229926]; RNF113A (BioGRID) [PMID 35819319]; RNF2 (BioGRID) [PMID 24457600]; RNF4 (BioGRID) [PMID 29180619]; RPL22 (BioGRID) [PMID 22863883]; RPS16 (BioGRID) [PMID 35271311]; SBNO1 (IntAct/BioGRID) [PMID 27173435].
GTF3C4 interacts with SCARNA22 (BioGRID) [PMID 22751105]; SENP3 (BioGRID) [PMID 26511642]; SH2D3C (IntAct/BioGRID) [PMID 31980649]; SIRT6 (BioGRID) [PMID 34244565]; SMARCAD1 (BioGRID) [PMID 21549307]; SMC1A (IntAct/BioGRID) [PMID 27173435]; SMC3 (IntAct/BioGRID) [PMID 27173435]; SNRK (IntAct/BioGRID) [PMID 32707033]; SNRNP70 (BioGRID) [PMID 29802200]; SNW1 (IntAct) [PMID 20467437]; SPAG9 (IntAct/BioGRID) [PMID 27173435]; SRPK2 (IntAct/BioGRID) [PMID 32707033]; SUB1 (BioGRID) [PMID 35831314]; SUMO2 (BioGRID) [PMID 32786267]; SUZ12 (BioGRID) [PMID 27634302]; SYK (IntAct/BioGRID) [PMID 32707033]; TAF1 (BIND) [PMID 12808131]; TBP (BioGRID) [PMID 10373544]; TERF2IP (BioGRID) [PMID 34079125]; TIPARP (BioGRID) [PMID 35439318]; TOP1 (BioGRID) [PMID 35831314]; TP53 (BioGRID) [PMID 23443559, 34795231]; TP53BP1 (IntAct/BioGRID) [PMID 29656893]; TRIM28 (BioGRID) [PMID 29955894]; TRIM67 (BioGRID) [PMID 36215168].
GTF3C4 interacts with TUFM (BioGRID) [PMID 22863883]; UFL1 (BioGRID) [PMID 32807901]; USP15 (IntAct/BioGRID) [PMID 27173435]; USP37 (BioGRID) [PMID 26299517]; VIRMA (BioGRID) [PMID 29507755]; WARS1 (BioGRID) [PMID 22863883]; WDR76 (BioGRID) [PMID 27248496]; XPNPEP1 (BioGRID) [PMID 22939629]; XRCC6 (BioGRID) [PMID 30585729]; ZC3HC1 (BioGRID) [PMID 22863883]; ZDHHC5 (IntAct) [PMID 31402609]; ZMYM2 (BioGRID) [PMID 32891193]; ZNF638 (BioGRID) [PMID 33961781]; ZNF644 (BioGRID) [PMID 33961781]; ZNF688 (BioGRID) [PMID 33961781]; ZNF747 (BioGRID) [PMID 33961781]; ZNF764 (BioGRID) [PMID 33961781]; ZNF785 (IntAct/BioGRID) [PMID 28514442, 33961781]; ZRANB1 (BioGRID) [PMID 35944360].
GTF3C4 is in a complex with BDP1 (CORUM) [PMID 12711686]; BRF1 (CORUM) [PMID 12711686]; GTF3A (CORUM) [PMID 12711686]; GTF3C1 (IntAct/CORUM) [PMID 9660958, 10373544, 12711686, 14681455, 17409385, 30053100 and 1 more]; GTF3C2 (IntAct/CORUM) [PMID 9660958, 10373544, 12711686, 14681455, 17409385, 30053100 and 1 more]; GTF3C3 (IntAct/CORUM) [PMID 9660958, 10373544, 12711686, 14681455, 17409385, 30053100 and 1 more]; GTF3C5 (IntAct/CORUM) [PMID 9660958, 10373544, 12711686, 14681455, 17409385, 30053100 and 1 more]; GTF3C6 (IntAct) [PMID 14681455, 17409385, 30053100, 37418517]; SUB1 (CORUM) [PMID 9660958]; TBP (CORUM) [PMID 12711686]; TOP1 (CORUM) [PMID 9660958].